Pathway Commons Protein-Protein Interactions
Organism: Homo sapiens
Source: Harmonizome
Protein-protein interactions from low-throughput or high-throughput studies aggregated by Pathway Commons from the following databases: Reactome, NCI Pathways, PhosphoSite, HumanCyc, HPRD, PANTHER, DIP, BioGRID, IntAct, BIND, Transfac, MiRTarBase, Drugbank, Recon X, Comparative Toxicogenomics Database, and KEGG

## AFMID
arylformamidase.  (NCBI Entrez Gene Database, 125061)
Genes: ELAVL1

## TMCC2
transmembrane and coiled-coil domain family 2.  (NCBI Entrez Gene Database, 9911)
Genes: APOE, APP, HGS, PTOV1, UBA1

## ENDOV
endonuclease V.  (NCBI Entrez Gene Database, 284131)
Genes: NELFCD, NRF1, PRPSAP2, UBC

## SECTM1
secreted and transmembrane 1. This gene encodes a transmembrane and secreted protein with characteristics of a type 1a transmembrane protein. It is found in a perinuclear Golgi-like pattern and thought to be involved in hematopoietic and/or immune system processes. [provided by RefSeq, Jul 2008] (NCBI Entrez Gene Database, 6398)
Genes: CD7, NRF1, UBC

## ZSWIM1
zinc finger, SWIM-type containing 1.  (NCBI Entrez Gene Database, 90204)
Genes: ELAVL1, UBC

## PRSS50
protease, serine, 50.  (NCBI Entrez Gene Database, 29122)
Genes: SUMO1

## SPRN
shadow of prion protein homolog (zebrafish).  (NCBI Entrez Gene Database, 503542)
Genes: STRN4

## HINT2
histidine triad nucleotide binding protein 2. Histidine triad proteins, such as HINT2, are nucleotide hydrolases and transferases that act on the alpha-phosphate of ribonucleotides (Brenner, 2002 [PubMed 12119013]).[supplied by OMIM, Mar 2008] (NCBI Entrez Gene Database, 84681)
Genes: APP, HNF4A, UBC

## MAMSTR
MEF2 activating motif and SAP domain containing transcriptional regulator.  (NCBI Entrez Gene Database, 284358)
Genes: MYOCD

## OASL
2'-5'-oligoadenylate synthetase-like.  (NCBI Entrez Gene Database, 8638)
Genes: MBD1, SEZ6L2, SIRT7, THRA, UBC

## ATMIN
ATM interactor.  (NCBI Entrez Gene Database, 23300)
Genes: ATM, ATR, CHEK2, UBC, UBR5

## SERP2
stress-associated endoplasmic reticulum protein family member 2.  (NCBI Entrez Gene Database, 387923)
Genes: CKB, EWSR1, UBC

## CD69
CD69 molecule. This gene encodes a member of the calcium dependent lectin superfamily of type II transmembrane receptors. Expression of the encoded protein is induced upon activation of T lymphocytes, and may play a role in proliferation. Furthermore, the protein may act to transmit signals in natural killer cells and platelets. [provided by RefSeq, Aug 2011] (NCBI Entrez Gene Database, 969)
Genes: S1PR1

## IPP
intracisternal A particle-promoted polypeptide. The protein encoded by this gene is a member of the kelch family of proteins, which is characterized by a 50 amino acid repeat which interacts with actin. Transcript variants have been described but their full-length nature has not been determined. [provided by RefSeq, Jul 2008] (NCBI Entrez Gene Database, 3652)
Genes: CALCOCO1, CUL3, LIG4, NRF1, UBC

## DEC1
deleted in esophageal cancer 1. The function of this gene is not known. This gene is located in a region commonly deleted in esophageal squamous cell carcinomas. Gene expression is reduced or absent in these carcinomas and thus this is a candidate tumor suppressor gene for esophageal squamous cell carcinomas. [provided by RefSeq, Jul 2008] (NCBI Entrez Gene Database, 50514)
Genes: BMAL1, CLOCK, HDAC1, HDAC2

## PRAMEF2
PRAME family member 2.  (NCBI Entrez Gene Database, 65122)
Genes: UBC

## FAM84A
family with sequence similarity 84, member A.  (NCBI Entrez Gene Database, 151354)
Genes: BAG3

## RGPD1
RANBP2-like and GRIP domain containing 1.  (NCBI Entrez Gene Database, 400966)
Genes: RANBP3, RPAP3, SUMO2, UBC

## SPERT
spermatid associated.  (NCBI Entrez Gene Database, 220082)
Genes: CEP44, DGCR6, MLH1, NINL, TSC2, TUBGCP4

## SPP2
secreted phosphoprotein 2, 24kDa. This gene encodes a secreted phosphoprotein that is a member of the cystatin superfamily. [provided by RefSeq, Oct 2008] (NCBI Entrez Gene Database, 6694)
Genes: HNF4A, ONECUT1

## KCTD21
potassium channel tetramerization domain containing 21.  (NCBI Entrez Gene Database, 283219)
Genes: CUL3

## ZNF708
zinc finger protein 708.  (NCBI Entrez Gene Database, 7562)
Genes: SUMO1, SUMO3, UBC

## FPR3
formyl peptide receptor 3.  (NCBI Entrez Gene Database, 2359)
Genes: GRK6

## CCDC113
coiled-coil domain containing 113.  (NCBI Entrez Gene Database, 29070)
Genes: GIT1, HAP1, IMMT, PFN2, SMYD1

## LPCAT3
lysophosphatidylcholine acyltransferase 3.  (NCBI Entrez Gene Database, 10162)
Genes: HNF4A, NRF1, PLA2G4A, UBC

## LIPM
lipase, family member M.  (NCBI Entrez Gene Database, 340654)
Genes: CNOT8

## ZSWIM6
zinc finger, SWIM-type containing 6.  (NCBI Entrez Gene Database, 57688)
Genes: HECW2

## CLMN
calmin (calponin-like, transmembrane).  (NCBI Entrez Gene Database, 79789)
Genes: FHL1, PPP1CC

## FSIP1
fibrous sheath interacting protein 1.  (NCBI Entrez Gene Database, 161835)
Genes: AKAP4, APP, PHB1

## PERP
PERP, TP53 apoptosis effector.  (NCBI Entrez Gene Database, 64065)
Genes: HNF4A

